gastritis, atrophic; stomach neoplasms
Homo sapiens, Harmonizome dataset GAD Gene-Disease Associations

disease cluster belonging to disease group cancer (Genetic Association Database)

Set type: disease
Association: gene-disease associations curated from genetic association studies
Measurement: genetic association by data aggregation from genome-wide association and other genetic association studies

Genes (7):
CXCL8 IL10 IL1A IL1B IL1RN LTA TNF
